microRNA set: plasminogen activation (GO:0031639)
Species: Homo sapiens
Database: miEAA, GO Annotations indirect mature

microRNAs (142):
hsa-miR-5582-3p hsa-miR-548n hsa-miR-6089 hsa-miR-4673 hsa-miR-186-3p hsa-miR-6780b-3p hsa-miR-6507-3p hsa-miR-6829-3p hsa-miR-1304-5p hsa-miR-6801-5p hsa-miR-324-5p hsa-miR-4645-5p hsa-miR-1185-2-3p hsa-miR-302d-3p hsa-miR-3646 hsa-miR-409-3p hsa-miR-188-5p hsa-miR-4646-3p hsa-miR-193b-5p hsa-miR-6838-3p hsa-miR-372-3p hsa-miR-520c-3p hsa-miR-192-5p hsa-miR-19b-3p hsa-miR-378a-5p
hsa-miR-19a-3p hsa-miR-20b-5p hsa-miR-6835-3p hsa-miR-1279 hsa-miR-27b-5p hsa-miR-6778-3p hsa-miR-4727-5p hsa-miR-640 hsa-miR-570-3p hsa-miR-373-3p hsa-miR-3155a hsa-miR-548e-5p hsa-miR-4757-5p hsa-miR-6890-5p hsa-miR-4433b-5p hsa-miR-103a-2-5p hsa-miR-5001-3p hsa-miR-512-3p hsa-miR-519d-3p hsa-miR-302c-3p hsa-miR-17-5p hsa-miR-6855-5p hsa-miR-6836-3p hsa-miR-548b-3p hsa-miR-6832-5p
hsa-miR-144-3p hsa-miR-548x-3p hsa-miR-1913 hsa-miR-18a-3p hsa-miR-5683 hsa-miR-764 hsa-miR-4286 hsa-miR-93-5p hsa-miR-212-5p hsa-miR-193a-3p hsa-miR-4786-5p hsa-miR-6765-5p hsa-miR-6790-3p hsa-miR-548j-3p hsa-miR-302a-3p hsa-miR-215-5p hsa-miR-106b-5p hsa-miR-6742-3p hsa-miR-484 hsa-miR-186-5p hsa-miR-1343-3p hsa-miR-150-5p hsa-miR-197-3p hsa-miR-6821-3p hsa-miR-520d-3p
hsa-miR-29a-3p hsa-miR-4433a-5p hsa-miR-6791-3p hsa-miR-1185-1-3p hsa-miR-548at-5p hsa-miR-302b-3p hsa-miR-6882-3p hsa-miR-335-5p hsa-miR-5008-5p hsa-miR-548t-5p hsa-miR-548az-5p hsa-miR-23b-3p hsa-miR-141-3p hsa-miR-623 hsa-miR-3155b hsa-miR-3170 hsa-miR-6738-3p hsa-miR-520b-3p hsa-miR-610 hsa-miR-6509-3p hsa-miR-548c-3p hsa-miR-96-5p hsa-miR-204-5p hsa-miR-125a-3p hsa-miR-6878-3p
hsa-miR-6744-3p hsa-miR-29b-3p hsa-miR-4744 hsa-miR-5699-5p hsa-let-7f-2-3p hsa-miR-3934-5p hsa-miR-106a-5p hsa-miR-21-5p hsa-miR-520a-3p hsa-miR-6864-3p hsa-miR-548am-3p hsa-miR-6783-3p hsa-miR-324-3p hsa-miR-548aj-3p hsa-miR-4707-3p hsa-miR-4755-3p hsa-miR-3189-5p hsa-miR-548aq-3p hsa-miR-6506-5p hsa-miR-4780 hsa-miR-520g-3p hsa-miR-20a-5p hsa-miR-302e hsa-miR-3133 hsa-miR-3185
hsa-miR-619-5p hsa-miR-29c-3p hsa-miR-526b-3p hsa-miR-520h hsa-miR-3672 hsa-miR-520e-3p hsa-miR-548ah-3p hsa-miR-548ae-3p hsa-miR-6866-3p hsa-miR-769-5p hsa-miR-193b-3p hsa-miR-200a-3p hsa-miR-6845-3p hsa-miR-6852-5p hsa-miR-181a-2-3p hsa-miR-4758-3p hsa-miR-5587-5p
